Transcription factor: GLIS3 (GLIS family zinc finger 3)
Species: Homo sapiens
Database: ChEA3 tissue library, prostate
Content: genes co-expressed with the factor in samples of this tissue

Co-expressed genes (299):
LMO7, SYNJ2, HIVEP2, BIRC3, COX5BP2, ANKRD36C, C3orf52, BACE2, NPAS2, BACH2, ETV6, FAM107B, ZSWIM6, ARL14, SAT1, GK, HMOX1, IL7, VNN1, PLIN2, DNER, MYO5B, SERPINB4, CEACAM1, SLC28A3,
GAREM1, NXPE2, ARHGAP21, TNFRSF21, SESTD1, ARHGAP42, CYLD, ZSCAN12P1, ITGA2, ELF1, SMAD3, NHS, HIVEP1, IL36B, LHFPL2, MALL, SLC9C1, ELK3, ADGRF1, KLF10, NAV2, KRTAP3-2, MTUS1, SLC34A2, ZC3H12C,
CP, KPNA7, SNX9, ANO1, PDE4B, OTUD4, SERTAD2, GCLM, SLC26A4, RNF213, TRIO, LRRC4, PLAGL1, RP11-689E3.2, TM4SF1, ADAMTS9, KRT12, PRRC2C, RP11-411G2.1, USP53, RP11-640B6.1, RASGRP3, KRTAP9-12P, SH3BP4, RSL24D1P8,
VEZF1, KRTAP4-1, AIG1P1, TCP11L2, TAB2, ANKLE2, WDR95P, CLCF1, CFTR, BACH1, ARHGAP26, IL33R, SPAG9, GCNT3, RDH10, ACVR1, KDM7A, CREB5, IL6ST, CFB, ADAD1P2, CLIC6, AGO2, ENTHD1, NIPBL,
SYF2P2, MACC1, NOL4L, CCNYL1, OFD1, TRBV29OR9-2, SPRED2, PARP14, MED14, EPS8, PLSCR1, ALOXE3, PDZD8, LURAP1L, ATP5MFP6, C4orf17, MED13, CD44, RUNX2, PITPNC1, SIK3, SOD2, ZNF292, SPTBN1, ROCK2,
WWC3, LCN2, RARRES1, TEAD1, MAML2, NEURL3, RP11-247I13.6, POU1F1, ETS1, AKAP12, SLC6A14, STAT5A, MUC6, ARAP2, APOL6, TGIF1, DICER1, NPR2, SPINT5P, MT1G, RAET1L, CLEC2D, MMP7, MAP3K1, HOXB3,
ANO6, CYP3A5, OR2A7, GPATCH8, FRMD3, SH3D19, CTC-287O8.1, PAX8, KRTAP13-2, TMEM165, RAPGEF2, JTBP1, JMJD1C, PTPRK, KDM3A, TPM4, RP1-34B20.19, RP11-113K21.3, FABP5P5, ERAP1, WWC2, RPL7L1P3, CTD-2266L18.1, PSMA2P2, RP11-392A14.9,
CHD7, SRGAP1, TRIB2, LYST, TNFAIP3, GLRX, KMT2A, CD274, AC016549.1, CEACAM6, IRAK2, CCNG1P1, ARID3B, SLFN5, PALM3, ITGB8, IL13RA2, NFIL3, ALDH1A3, EMP1, ASTL, WWTR1, AC068491.3, LGALS3, SLMAP,
MAPK6P3, RGS17P1, COL25A1, TSC22D2, EGR4, LIPM, PIP5K1B, DST, NCOA3, MRNIP, CASP4, KIAA1217, PGM2L1, CLDN2, ERN1, RP11-214K3.5, PRKCE, GLIPR1, PLEKHA2, SAMD4A, AHR, DOCK5, AKAP13, RUNX1, RPL7P25,
ARID5B, TMEM92, CDC50B, OR7E7P, RESF1, NCOA7, HIVEP3, B3GNT7, MAP4K5, STARD13, RP11-322D14.1, MT1H, TMEM132D, PTGS2, AQP2, ISG20, GLI3, RASSF9, CRYAB, TIAM2, NAMPT, KRTAP4-4, PTK2, AMPD3, FBXW10B,
CREM, NOP56P3, MXD1, GCSAM, RASAL2, SCAF4, SP1, CTNND1, FKBP1AP2, XRN1, TBX2, GRAMD2B, RP11-451O18.1, CD59, PATE1, FNDC3B, SUSD6, ATXN7, BRWD3, KRTAP3-1, CCL2, IDO1, MACF1, HSPD1P21, CNOT4,
MRPS15P1, RP11-459D22.1, ZHX2, PPP4R1L, EP300, HDX, SGPP2, GABRP, TSPAN3, FBXO34, RP11-530N7.2, CXCL17, SMURF1, GBP3, TLR2, ERO1A, RPS2P44, RPL36AP33, FBXO32, AC013444.1, HRH1, MAMLD1, CAB39, RCN1
